H3K27ac_IMR90 (part 2 of 3)
Homo sapiens, Harmonizome dataset Roadmap Epigenomics Histone Modification Site Profiles

Set type: histone modification site profile
Association: gene-histone modification site profile associations by modification of histone near gene in cell or tissue
Measurement: histone DNA-binding by ChIP-seq

Genes, continued:
HPS3, HPS4, HPS5, HRAS, HRH1, HS1BP3, HSD11B2, HSD17B11, HSD17B12, HSD17B14, HSD17B7, HSD17B7P2, HSD3B7, HSDL1, HSDL2, HSF2, HSPA12A, HSPA13, HSPA14, HSPA2, HSPA4, HSPA4L, HSPA5, HSPA6, HSPA9,
HSPB2, HSPB2-C11orf52, HSPB6, HSPB7, HSPBP1, HSPD1, HSPE1, HSPE1-MOB4, HSPH1, HTATSF1, HTR1B, HTR7P1, HTRA1, HTRA2, HTT, HTT-AS, HUWE1, HYAL3, HYCC2, HYI, HYKK, HYOU1, IARS1, IBTK, ICA1L,
ICE1, ICOSLG, IDH3A, IDH3B, IDH3G, IDI1, IDNK, IFI27L2, IFI44L, IFI6, IFIH1, IFIT1, IFIT2, IFIT3, IFNAR1, IFNGR1, IFRD1, IFT122, IFT22, IFT25, IFT27, IFT38, IFT52, IFT56, IFT57,
IFT70A, IFT70B, IFT74, IFT81, IFT88, IFTAP, IGBP1, IGF1, IGF1R, IGF2BP2, IGF2BP3, IGF2R, IGFBP3, IGFBP6, IGSF9, IK, IKBIP, IKBKG, IKZF5, IL11, IL12A, IL15, IL18, IL1B, IL1RAP,
IL1RAPL1, IL20, IL24, IL4I1, ILF2, ILF3, IMMP1L, IMMP2L, IMP4, IMPA1, IMPA2, IMPDH2, INA, INAFM1, INAVA, ING2, ING4, INIP, INKA2, INO80, INO80B, INO80B-WBP1, INO80D, INPP1, INPP4B,
INPP5F, INPP5J, INSC, INSYN2A, INTS10, INTS11, INTS12, INTS13, INTS14, INTS15, INTS4, INTS5, INTS7, INTS8, INVS, IP6K1, IPMK, IPO11, IPO13, IPO9, IPPK, IQCB1, IQGAP1, IQGAP2, IQUB,
IRAG1, IRAG1-AS1, IRAK1BP1, IRAK2, IRAK3, IRAK4, IREB2, IRF2, IRF2BP1, IRF3, IRF6, IRF7, IRF9, IRGQ, ISCA1, ISCA2, ISG20, ISL2, ISOC1, ISOC2, IST1, ISY1, ISY1-RAB43, ISYNA1, ITFG1,
ITGA3, ITGA5, ITGAV, ITGB1BP1, ITGB1BP2, ITGB3, ITGB3BP, ITPK1, ITPKC, ITPR2, ITSN2, IVD, IWS1, IZUMO1, JAGN1, JAK1, JAK2, JAK3, JAM2, JAZF1-AS1, JMJD1C, JMJD4, JOSD2, JPH2, JPX,
JRKL, JUN, KANK1, KANSL1L, KAT2A, KAT6A, KAT7, KATNAL1, KATNBL1, KATNIP, KBTBD2, KBTBD3, KBTBD4, KBTBD8, KCMF1, KCNAB2, KCNC4, KCND1, KCNH1, KCNJ10, KCNJ6, KCNK6, KCNMA1, KCNMB4, KCNN2,
KCNQ1OT1, KCNQ5, KCNS3, KCTD13, KCTD15, KCTD18, KCTD19, KCTD20, KCTD6, KDELR3, KDM1B, KDM4D, KDM6A, KDM6B, KDSR, KGD4, KHDC4, KHDRBS1, KHDRBS3, KHNYN, KHSRP, KIAA0232, KIAA0319L, KIAA0586, KIAA0825,
KIAA0930, KIAA1143, KIAA1328, KIAA1549, KIAA1586, KIAA1958, KICS2, KIDINS220, KIF13A, KIF13B, KIF14, KIF15, KIF17, KIF18A, KIF18B, KIF20A, KIF20B, KIF21A, KIF22, KIF27, KIF3A, KIF3B, KIF3C, KIF4A, KIF6,
KIF7, KIF9, KIFAP3, KIZ, KLC1, KLF11, KLF13, KLHDC1, KLHDC10, KLHDC4, KLHL12, KLHL18, KLHL2, KLHL22, KLHL23, KLHL26, KLHL27, KLHL28, KLHL35, KLHL9, KLLN, KMT5A, KMT5B, KMT5C, KNDC1,
KNL1, KPNA2, KPNA4, KPNA5, KPNB1, KPTN, KRABD3, KRAS, KRCC1, KRI1, KRIT1, KRT10-AS1, KRTAP1-5, KRTAP4-11, KRTAP4-6, KRTAP4-9, KRTCAP2, KTN1, KTN1-AS1, KXD1, KYAT3, L2HGDH, L3MBTL1, LACC1, LAMA2,
LAMA3, LAMB4, LAMTOR2, LAMTOR3, LAMTOR4, LAMTOR5, LANCL1, LARP1B, LARS1, LARS2, LAS1L, LATS1, LCA5, LCLAT1, LCOR, LCORL, LDAF1, LDAH, LDB2, LDB3, LDLRAD3, LDOC1, LEKR1, LENG1, LEO1,
LEPROTL1, LETM1, LETMD1, LGALS8-AS1, LGALS9, LGALSL, LGMN, LHFPL1, LHFPL6, LHPP, LHX4, LIAS, LIF, LIG1, LIG4, LIMA1, LIMD2, LIMS1, LIN52, LIN7A, LIN7C, LIN9, LINC00115, LINC00161, LINC00235,
LINC00240, LINC00324, LINC00339, LINC00467, LINC00471, LINC00526, LINC00597, LINC00652, LINC00685, LINC01465, LINC01547, LINC02817, LINC02872, LINC02880, LINS1, LIPG, LIPT1, LIPT2, LLGL1, LMAN1, LMAN2L, LMBR1, LMCD1, LMF2, LMLN,
LMNTD1, LMO7, LNPEP, LNPK, LNX2, LOC100126784, LOC100128164, LOC100128398, LOC100128993, LOC100129917, LOC100130451, LOC100130691, LOC100130950, LOC100130987, LOC100130992, LOC100132352, LOC100132891, LOC100133091, LOC100133315, LOC100134868, LOC100270746, LOC100270804, LOC100272217, LOC100287015, LOC100287944,
LOC100288069, LOC100288181, LOC100288842, LOC100288846, LOC100288974, LOC100289230, LOC100289361, LOC100289495, LOC100289561, LOC100289650, LOC100294362, LOC100379224, LOC100499484, LOC100505549, LOC100505622, LOC100505666, LOC100505715, LOC100506083, LOC100506178, LOC100506207, LOC100506314, LOC100506368, LOC100506801, LOC100507053, LOC100507217,
LOC100507250, LOC100507373, LOC100507462, LOC100507564, LOC100507634, LOC100630918, LOC100630923, LOC100652768, LOC146513, LOC148413, LOC148709, LOC150776, LOC154872, LOC220729, LOC257396, LOC283299, LOC283922, LOC284023, LOC284648, LOC285074, LOC285626, LOC286059, LOC286190, LOC286238, LOC339803,
LOC339874, LOC344967, LOC375196, LOC389705, LOC399815, LOC400548, LOC439994, LOC441242, LOC643770, LOC643923, LOC644838, LOC645434, LOC646762, LOC646999, LOC647323, LOC648987, LOC652276, LOC728024, LOC728084, LOC728323, LOC728613, LOC728743, LOC728819, LOC729506, LOC729950,
LOC730101, LOC730102, LOC81691, LOC91450, LOXL1, LOXL4, LPCAT3, LPCAT4, LPIN2, LPP, LPXN, LRATD2, LRBA, LRCH1, LRCH2, LRFN3, LRIF1, LRIG1, LRIG2, LRP10, LRP12, LRPPRC, LRR1, LRRC1, LRRC20,
LRRC23, LRRC28, LRRC34, LRRC36, LRRC40, LRRC42, LRRC45, LRRC47, LRRC49, LRRC4C, LRRC57, LRRC58, LRRC71, LRRC75A, LRRC75B, LRRC8B, LRRCC1, LRRFIP1, LRRFIP2, LRRIQ3, LRRK1, LRRK2, LRRN4CL, LRRTM2, LRWD1,
LSAMP, LSG1, LSM10, LSM14A, LSM14B, LSM3, LSM5, LSM7, LSMEM1, LTAP1, LTBP3, LTN1, LTV1, LUC7L3, LUZP2, LUZP6, LY6E, LY6E-DT, LY6K, LY6S-AS1, LY96, LYAR, LYN, LYPLA2, LYRM2,
LYRM4, LYRM7, LYRM9, LYSET, LYSMD1, LYSMD3, LYST, LZIC, LZTFL1, M6PR, MAB21L2, MACF1, MAD1L1, MAD2L1, MADD, MAEA, MAF1, MAFB, MAGED1, MAGEE1, MAGEH1, MAGEL2, MAGI1, MAGI3, MAGOHB,
MAGT1, MAIP1, MAK16, MALSU1, MALT1, MAML1, MAN1A1, MAN1A2, MAN1B1, MAN1C1, MAN2B1, MAN2B2, MAN2C1, MANBA, MANBAL, MANEA, MANEAL, MANF, MANSC1, MAP1A, MAP1S, MAP2K5, MAP2K6, MAP2K7, MAP3K10,
MAP3K11, MAP3K12, MAP3K13, MAP3K4, MAP3K5, MAP3K7, MAP6, MAP6D1, MAP9, MAPK10, MAPK1IP1L, MAPK3, MAPKAP1, MAPKAPK5, MAPKBP1, MAPT, MARCHF2, MARCHF3, MARCHF5, MARCHF8, MAST2, MASTL, MAT2A, MATN2, MATN3,
MATR3, MAU2, MAX, MBD4, MBD5, MBIP, MBLAC2, MBOAT1, MBOAT2, MBTD1, MBTPS1, MCAT, MCC, MCCC1, MCCC2, MCEE, MCM10, MCM4, MCM5, MCM8, MCMBP, MCMDC2, MCOLN2, MCPH1, MCRIP1,
MCRS1, MCUB, MDH1, MDH1B, MDM2, ME1, ME2, ME3, MEAF6, MEAK7, MECR, MED1, MED10, MED11, MED13, MED13L, MED14, MED16, MED19, MED22, MED23, MED25, MED26, MED27, MED28,
MED30, MED31, MED4, MED6, MED7, MED8, MEF2A, MEF2D, MEGF9, MEMO1, MERTK, MESP2, MESTIT1, MET, METAP1, METAP1D, METAP2, METTL1, METTL13, METTL14, METTL15, METTL16, METTL17, METTL18, METTL22,
METTL25, METTL26, METTL27, METTL2A, METTL2B, METTL3, METTL6, METTL9, MFAP3, MFN1, MFN2, MFSD1, MFSD12, MFSD2A, MFSD2B, MFSD6, MFSD8, MGC12916, MGC72080, MGMT, MIA3, MIB2, MICAL2, MICALL1, MICALL2,
MICOS10, MICOS10-NBL1, MICU2, MICU3, MIEF1, MIEN1, MIER1, MIGA1, MIGA2, MIMS1, MINDY2, MINDY3, MINDY4, MIOS, MIPOL1, MIR100HG, MIR1181, MIR1249, MIR1281, MIR142, MIR1470, MIR152, MIR1538, MIR1539, MIR155HG,
MIR15B, MIR16-2, MIR193A, MIR210HG, MIR2110, MIR2117, MIR22, MIR221, MIR22HG, MIR2682, MIR3153, MIR3154, MIR3184, MIR320A, MIR337, MIR34B, MIR3606, MIR3655, MIR3658, MIR365A, MIR3921, MIR3926-2, MIR3936HG, MIR3973, MIR3978,
MIR423, MIR424, MIR425, MIR4256, MIR4257, MIR4289, MIR4435-1, MIR4435-2, MIR4439, MIR4442, MIR4453, MIR4453HG, MIR4466, MIR4497, MIR4523, MIR4645, MIR4651, MIR4657, MIR4665, MIR4676, MIR4707, MIR4708, MIR4733, MIR4741, MIR4754,
MIR4757, MIR4761, MIR4767, MIR4788, MIR485, MIR503, MIR564, MIR611, MIR632, MIR636, MIR637, MIR638, MIR665, MIR668, MIR760, MIR933, MIR942, MIRLET7A3, MIRLET7I, MIS12, MIS18A, MIS18BP1, MISO1, MITD1, MITF,
MKNK1, MKRN2, MLH1, MLKL, MLLT11, MLLT3, MLYCD, MMAA, MMAB, MMGT1, MMP15, MMP16, MMP28, MMS19, MMS22L, MMUT, MN1, MNS1, MOAP1, MOB1A, MOB3C, MOCS1, MOCS2, MOCS3, MOGS,
MON1A, MON1B, MON2, MORN2, MOSMO, MOSPD1, MOSPD2, MOV10, MOXD1, MPC1, MPHOSPH10, MPHOSPH6, MPI, MPLKIP, MPP1, MPP3, MPPE1, MPST, MPV17L2, MPZL3, MRE11, MREG, MRI1, MRM2, MRM3,
MRNIP, MROH8, MRPL1, MRPL10, MRPL13, MRPL14, MRPL15, MRPL16, MRPL17, MRPL19, MRPL2, MRPL22, MRPL24, MRPL28, MRPL3, MRPL30, MRPL32, MRPL35, MRPL37, MRPL38, MRPL39, MRPL4, MRPL42, MRPL44, MRPL45,
MRPL46, MRPL47, MRPL49, MRPL50, MRPL52, MRPL55, MRPL58, MRPL9, MRPS11, MRPS12, MRPS14, MRPS15, MRPS16, MRPS17, MRPS18A, MRPS18C, MRPS2, MRPS21, MRPS25, MRPS26, MRPS27, MRPS28, MRPS30, MRPS31, MRPS33,
MRPS35, MRPS6, MRPS7, MRPS9, MRRF, MRTFB, MRTO4, MSANTD2, MSANTD4, MSH2, MSH3, MSL1, MSL3B, MSRA, MSRB3, MSTO1, MT1A, MT1L, MT1X, MTA3, MTAP, MTARC2, MTBP, MTCL2, MTCP1,
MTERF1, MTERF3, MTERF4, MTF1, MTF2, MTFR1L, MTFR2, MTG2, MTHFD1, MTHFD2L, MTHFSD, MTIF2, MTIF3, MTM1, MTMR1, MTMR10, MTMR14, MTMR2, MTMR7, MTMR9, MTMR9LP, MTOR, MTPAP, MTPN, MTRES1,
MTREX, MTRF1, MTRF1L, MTRFR, MTRR, MTX2, MTX3, MUL1, MUM1, MUSK, MUTYH, MVB12A, MVB12B, MVD, MVK, MX1, MX2, MXD1, MXD3, MXD4, MYBBP1A, MYBL1, MYCBP, MYCBPAP, MYCL,
MYDGF, MYEF2, MYH7B, MYL6B, MYLIP, MYLK-AS1, MYNN, MYO1E, MYO5A, MYO6, MYO9A, MYOCD, MYORG, MYPOP, MYSM1, MZT1, MZT2A, N4BP2, N4BP2L2, N4BP3, NAA15, NAA25, NAA30, NAA35, NAA38,
NAA40, NAA50, NAA60, NAA80, NAB1, NADK, NADSYN1, NAE1, NAGPA, NALCN, NALF1, NAMPT, NAPEPLD, NAPG, NAPRT, NARF, NAT10, NAT9, NATD1, NAXE, NBAS, NBEA, NBEAL1, NBPF1, NBPF3,
NBR2, NCAPD2, NCAPD3, NCAPG, NCAPG2, NCAPH, NCAPH2, NCBP1, NCBP3, NCDN, NCEH1, NCK1, NCLN, NCOA3, NCOA7, NCOR1, NCS1, NCSTN, NDOR1, NDRG3, NDUFA1, NDUFA10, NDUFA11, NDUFA12, NDUFA13,
NDUFA2, NDUFA3, NDUFA5, NDUFA7, NDUFA9, NDUFAB1, NDUFAF1, NDUFAF2, NDUFAF3, NDUFAF4, NDUFAF6, NDUFAF7, NDUFB1, NDUFB11, NDUFB3, NDUFB4, NDUFB5, NDUFB6, NDUFB7, NDUFB8, NDUFB9, NDUFC2, NDUFC2-KCTD14, NDUFS1, NDUFS4,
NDUFV1, NDUFV3, NEAT1, NECAB3, NECAP1, NECAP2, NECTIN1, NECTIN3, NEDD1, NEDD4, NEDD8, NEDD8-MDP1, NEIL2, NEIL3, NEK1, NEK11, NEK2, NEK4, NEK5, NEK9, NELFA, NELFB, NEMF, NEMP1, NEMP2,
NEO1, NEU3, NEURL2, NEURL4, NFAT5, NFATC2, NFATC2IP, NFATC3, NFIA, NFKB1, NFKBIB, NFKBIL1, NFKBIZ, NFRKB, NFU1, NFX1, NFXL1, NFYA, NFYB, NGDN, NGF, NGLY1, NGRN, NHEJ1, NHLRC1,
NHLRC2, NHLRC3, NHSL1-AS1, NIBAN3, NICN1, NICOL1, NID1, NID2, NIF3L1, NIFK, NIP7, NIPA1, NIPAL1, NIPAL4, NIPBL, NIPSNAP3B, NISCH, NIT1, NIT2, NKAP, NKAPD1, NKIRAS1, NKRF, NKX3-1, NKX3-2,
NLN, NLRP1, NLRP14, NLRX1, NMB, NMD3, NME1, NME6, NME7, NMI, NMNAT1, NMRAL2P, NMRK1, NMT2, NNT, NOAZFP, NOC3L, NOC4L, NOCT, NOD1, NOG, NOL10, NOL11, NOL12, NOL3,
NOL4L, NOL6, NOL7, NOL8, NOLC1, NOP14, NOP16, NOP2, NOP58, NOP9, NOPCHAP1, NOS1AP, NOSIP, NOVA1, NOX5, NPAS2, NPAT, NPC1, NPC2, NPHP3, NPHP3-ACAD11, NPHP3-AS1, NPHP4, NPL, NPM3,
NPRL3, NPTN, NPTX1, NPTXR, NQO1, NQO2, NR1H3, NR2C2, NR2F6, NR4A3, NRDC, NRDE2, NREP, NRIP1, NRK, NSA2, NSD3, NSDHL, NSL1, NSMAF, NSMCE1, NSMCE2, NSMCE3, NSMF, NSRP1,
NSUN3, NSUN5, NSUN6, NT5C3A, NT5C3B, NTAQ1, NTF3, NTHL1, NTNG2, NTPCR, NUB1, NUBPL, NUCLEOLIN, NUDC, NUDCD1, NUDCD3, NUDT1, NUDT11, NUDT12, NUDT16, NUDT17, NUDT18, NUDT19, NUDT2, NUDT21,
NUDT22, NUDT8, NUDT9, NUF2, NUFIP1, NUMA1, NUP107, NUP133, NUP155, NUP210L, NUP214, NUP50, NUP54, NUP58, NUP85, NUP93, NUP98, NUS1, NUTF2, NVL, NXPH4, NXT1, NYNRIN, OAF, OAS3,
OBI1, OBSL1, OCIAD1, ODF2, ODF2L, OGA, OGDH, OGFOD1, OGFOD3, OGFRL1, OGT, OLA1, OLFML2B, OLFML3, OPA1, OPA3, OPHN1, OPLAH, OPN3, OPTN, OR2F2, OR51E2, ORAI2, ORC1, ORC2,
ORC4, ORC5, ORC6, ORMDL1, OSBP2, OSBPL1A, OSBPL6, OSCP1, OSGEP, OSGEPL1, OSGIN1, OSR2, OSTC, OSTF1, OSTM1, OTUB2, OTUD4, OTUD6B, OTULIN, OTULINL, OXA1L, OXLD1, OXNAD1, OXSM, P2RX6,
P4HTM, PABIR1, PABIR3, PABPC1L, PACRGL, PACS1, PACS2, PAFAH1B3, PAFAH2, PAK1IP1, PAK6-AS1, PALB2, PALMD, PALS1, PALS2, PAM, PAM16, PAN2, PAN3-AS1, PANK1, PANK3, PAOX, PAPOLA, PAPSS1, PAPSS2,
PAQR3, PAQR8, PARD3, PARD3B, PARG, PARL, PARP10, PARP11, PARP14, PARP16, PARP2, PARP3, PARP9, PARPBP, PARS2, PASK, PATJ, PATL1, PAWR, PAXBP1, PAXIP1, PBDC1, PBLD, PBX2, PBX4,
PBXIP1, PCBD2, PCBP1, PCBP4, PCCA, PCDH7, PCDH9, PCDHB2, PCDHB7, PCDHGA10, PCDHGA3, PCDHGA6, PCDHGA7, PCDHGB2, PCDHGB3, PCDHGB5, PCDHGC5, PCED1A, PCGF6, PCID2, PCMT1, PCMTD1, PCMTD2, PCNA-AS1, PCNP,
PCNT, PCNX1, PCNX2, PCOTH, PCSK7, PDAP1, PDCD10, PDCD11, PDCD2, PDCD2L, PDCD5, PDCD6IP, PDCD7, PDCL3, PDE10A, PDE3A, PDE6D, PDE7A, PDE7B, PDGFD, PDHA1, PDHB, PDIA3, PDIK1L, PDK3,
PDK4, PDLIM1, PDLIM3, PDLIM5, PDP1, PDPK1, PDSS1, PDSS2, PDZD11, PEAK3, PECR, PEG10, PELI1, PELP1, PEMT, PEPD, PES1, PET100, PET117, PEX1, PEX10, PEX11A, PEX11G, PEX13, PEX26,
PEX3, PEX39, PEX5, PEX6, PEX7, PF4, PFDN1, PFDN2, PFKFB3, PFKM, PFN4, PGAM1, PGAM5, PGAP1, PGAP2, PGAP3, PGBD1, PGBD4, PGGHG, PGK1, PGM2, PGM2L1, PGM5, PGM5P2, PGPEP1,
PHAF1, PHAX, PHB1, PHC1, PHF10, PHF14, PHF5A, PHF6, PHF7, PHKA1, PHKA2, PHKB, PHKG1, PHLDA2, PHLDB3, PHLPP1, PHOSPHO1, PHPT1, PHTF1, PHTF2, PIAS2, PIBF1, PICK1, PID1, PIEZO2,
PIGA, PIGB, PIGC, PIGF, PIGG, PIGH, PIGK, PIGM, PIGP, PIGS, PIGT, PIGX, PIGY, PIH1D2, PIK3C3, PIK3CA, PIK3R2, PIKFYVE, PILRB, PIMREG, PIN4, PINX1, PIP4K2C, PIP4P2, PIP5KL1,
PIR, PITHD1, PITPNB, PITPNC1, PITPNM1, PJA1, PKD2L2, PKIA, PKIB, PKN2, PKN3, PLA2G12A, PLA2G15, PLA2G4A, PLA2G4C, PLA2R1, PLAG1, PLAGL2, PLAU, PLCB1, PLCD4, PLCE1, PLCG1, PLCL2, PLD1,
PLD2, PLD3, PLD6, PLEKHA1, PLEKHA8, PLEKHH1, PLEKHM1P1, PLEKHM2, PLEKHM3, PLGRKT, PLIN2, PLK4, PLOD2, PLPBP, PLPP6, PLPP7, PLRG1, PLS1, PLSCR4, PLXNA2, PMM1, PMM2, PMPCA, PMPCB, PMS1,
PMS2, PMS2P1, PMS2P2, PMS2P3, PMS2P4, PMS2P5, PNMT, PNN, PNO1, PNPLA4, PNPO, PNPT1, PNRC1, POC1A, POC5, PODN, PODNL1, POGK, POLA1, POLA2, POLB, POLD2, POLD3, POLDIP2, POLE2,
POLE3, POLE4, POLG, POLG2, POLH, POLI, POLK, POLL, POLQ, POLR1A, POLR1C, POLR1D, POLR1G, POLR1H, POLR2C, POLR2D, POLR2F, POLR2I, POLR2J, POLR2J3, POLR2J4, POLR2K, POLR2M, POLR3C, POLR3D,
POLR3F, POLR3G, POLR3H, POLR3K, POLRMT, POM121C, POMGNT2, POMK, POMP, POMT1, POMT2, POMZP3, PON2, POP1, POP4, POP5, POP7, POPDC1, POR, PORCN, POT1, POU2AF3, POU2F2, POU6F1, PPA1,
PPARA, PPARG, PPARGC1A, PPCDC, PPCS, PPDPF, PPFIA1, PPFIBP2, PPHLN1, PPIA, PPIB, PPIC, PPID, PPIE, PPIEL, PPIH, PPIL1, PPIL3, PPIL6, PPM1E, PPME1, PPOX, PPP1CC, PPP1R13B, PPP1R2,
PPP1R21, PPP1R26, PPP1R37, PPP1R3F, PPP1R42, PPP1R9B, PPP2CA, PPP2R3B, PPP2R3C, PPP2R5B, PPP2R5C, PPP2R5D, PPP2R5E, PPP3CA-DT, PPP4R1L, PPP4R3A, PPP4R3B, PPP4R4, PPP5C, PPP6R3, PPT1, PPTC7, PPWD1, PQBP1, PRCC,
PRCP, PRDM10, PRDM10-DT, PRDM2, PRDM4, PRDX2, PRDX4, PRDX5, PRDX6, PRELID2, PRELID3B, PREP, PREPL, PREX1, PRH1-PRR4, PRICKLE1, PRICKLE2, PRIMPOL, PRKAA2, PRKAB1, PRKACA, PRKACB, PRKAG1, PRKAR2A, PRKAR2B,
PRKCSH, PRKDC, PRKN, PRKRA, PRKRIP1, PRMT2, PRMT3, PRMT5, PRMT7, PRMT9, PRNP, PROB1, PROCR, PRORP, PRORSD1P, PROS1, PROSER1, PROSER2, PRPF3, PRPF38A, PRPF39, PRPF4, PRPF40B, PRPF6, PRPS1,
PRPSAP1, PRR11, PRR12, PRR13, PRR16, PRR29, PRR34, PRRC1, PRRC2B, PRRC2C, PRRG1, PRRT3, PRSS12, PRSS23, PRSS35, PRTG, PRUNE2, PRXL2A, PRXL2B, PRXL2C, PSAT1, PSD3, PSIP1, PSMA2, PSMA3,
PSMA5, PSMA6, PSMA7, PSMB1, PSMB11, PSMB2, PSMC1, PSMC3IP, PSMC4, PSMC6, PSMD13, PSMD14, PSMD3, PSMD5, PSMD6, PSME3, PSMG1, PSTK, PTAR1, PTBP3, PTCD1, PTCD2, PTCD3, PTCH2, PTDSS1,
PTDSS2, PTEN, PTER, PTGDS, PTGER4, PTGES3, PTGIR, PTGR2, PTK7, PTMS, PTPA, PTPDC1, PTPMT1, PTPN13, PTPN18, PTPN23, PTRH1, PTRH2, PTRHD1, PUDP, PURG, PUS1, PUS10, PWP1, PWWP2B,
PXMP4, PXT1, PYCR1, PYCR3, PYROXD1, PYROXD2, QARS, QNG1, QPCT, QPCTL, QPRT, QRSL1, QSER1, QSOX2, QTMAN, QTRT2, R3HDM1, R3HDM4, RAB11FIP1, RAB11FIP2, RAB11FIP3, RAB12, RAB15, RAB18, RAB1A,
RAB1B, RAB20, RAB21, RAB22A, RAB23, RAB27A, RAB27B, RAB2B, RAB31, RAB33B, RAB38, RAB3GAP2, RAB3IL1, RAB3IP, RAB4B, RAB4B-EGLN2, RAB5A, RAB6A, RAB6B, RAB8A, RAB9A, RAB9B, RABEP1, RABEP2, RABGAP1L,
RABGGTA, RABL2A, RABL2B, RAC1, RAC3, RACGAP1, RAD17, RAD18, RAD21-AS1, RAD21L1, RAD51, RAD51AP1, RAD51AP2, RAD51B, RAD51C, RAD52, RAD54L, RADX, RAET1K, RALA, RALB, RALBP1, RALGAPA1, RALGAPA2, RALGAPB,
RALGPS1, RALY, RAMAC, RAN, RANBP10, RANBP3, RAP1GDS1, RAP2A, RAP2B, RAP2C, RAPGEF2, RAPGEF3, RAPGEF4, RAPGEF6, RARB, RARG, RARRES1, RASA1, RASA2, RASA4CP, RASD2, RASL11B, RASSF3, RASSF4, RASSF7,
RAVER1, RAVER2, RB1, RB1CC1, RBAK, RBAK-RBAKDN, RBBP4, RBBP5, RBBP7, RBBP8, RBFA, RBIS, RBL1, RBM10, RBM12, RBM12B-AS1, RBM18, RBM19, RBM20, RBM22, RBM25, RBM26, RBM27, RBM28, RBM33,
RBM34, RBM4, RBM41, RBM42, RBM45, RBM47, RBM48, RBM4B, RBM8A, RBMX, RBMX2, RBMXL1, RBP1, RBPJ, RBPMS2, RBSN, RCAN1, RCAN3, RCAN3AS, RCBTB1, RCCD1, RCE1, RCN2, RCOR1, RCOR3,
RDH5, RDX, RECQL, RECQL5, REEP3, REEP4, RELA, RELCH, RELL1, RELL2, RELN, REPS1, RESF1, RETREG3, RETSAT, REV1, REV3L, REXO4, RFC1, RFC3, RFC4, RFESD, RFK, RFT1, RFTN2,
RFWD3, RFX1, RFX3, RFXAP, RGL2, RGL3, RGS10, RGS17, RGS2, RGS5, RHBDD2, RHBDL1, RHEBL1, RHOA, RHOBTB1, RHOBTB3, RHOG, RHOJ, RHOT2, RHPN1, RHPN1-AS1, RHPN2, RIBC2, RIC8B, RICTOR
